# MH2 domain binding

Organism: Homo sapiens
Source: Harmonizome dataset GO Molecular Function Annotations 2025
Set type: molecular function
Association: gene-molecular function associations from curated gene annotations
Measurement: association by literature curation

Interacting selectively and non-covalently with the MH2 (MAD homology 2) domain of a protein. The MH2 domain is found at the carboxy terminus of MAD related proteins such as Smads. The MH2 domain mediates interaction with a wide variety of proteins and provides specificity and selectivity to Smad function and also is critical for mediating interactions in Smad oligomers. (Gene Ontology, GO_0035500)

Genes (2):
- DDX5 (DEAD-box helicase 5)
- HMGA2 (high mobility group AT-hook 2)

Link: http://amigo.geneontology.org/amigo/term/GO:0035500
